Transcription factor: PHV (AT1G30490) (part 2 of 3)
Species: Arabidopsis thaliana
Database: AGRIS AtRegNet

DAP-seq targets, PMID 27203113, continued:
AT4G19150, P4H13, YUC1, AT5G19025, AT3G06180, AT2G27360, AT2G20670, AT3G45900, AT3G24542, CKX5, ADC2, AT3G16530, AT3G30843, TRM30, AT3G55180, AT1G02210, ZFP3, AT1G67590, AT2G06910, ACO2, AT3G43833, HMA2, AT1G23710, AT4G12410, AT5G55660,
AT2G29340, AT2G15850, DHDPS2, AT4G02160, AT5G28610, TAAC, AT3G18170, AT1G34250, AT4G08347, AT3G28040, AT5G28515, AT3G51150, AT5G01365, AT1G22610, Y14, CRK39, AT1G70505, AT1G56100, AT3G29769, PAPP2C, AT1G22540, AT2G10110, UXS4, AT4G01740, AT1G06720,
AT4G30060, ABCI7, CNGC3, AT5G37732, AL6, AT2G10237, AT5G38010, AT5G67540, RKP, AT5G46310, AT3G28923, AT3G29075, AT5G60820, AT3G28800, AT5G27970, AT2G26620, ACL5, HXK2, AT2G25150, emb1441, AT5G57126, AT2G46690, AT2G14630, EMB3120, AT4G16765,
AT3G43573, BBX21, AT1G02350, AT5G50915, MES7, AT5G64250, AT4G31170, CYP71B25, AT1G21327, Sadhu4-2, AT4G17000, AT5G10800, AT3G27040, AT2G03380, AT1G28304, AT2G07180, NET1A, IQD13, FUT6, AT4G03873, RLM3, AT3G44710, AT3G31530, AT3G24210, AT4G34790,
AT3G33169, ATL4, DOF4.4, AT1G48810, AT2G12450, YSL8, UVH3, AT5G62865, AT2G04680, AT1G65385, AT1G26620, MKP1, MYB51, AT1G12669, GH9B13, NOI, CAT2, CSLB02, VPS22, AT4G37700, AT2G10232, AT2G13851, AT1G47610, AT4G20250, PLR1,
AT5G40900, AT5G07080, AT5G45095, SRT1, AIL5, XTH4, AT2G03821, AT5G28056, AT3G18430, AT2G18010, TOM3, AT3G53590, AT3G42710, AT2G03790, AT2G24560, AT1G47970, CRK20, XBAT31, AT2G15750, ARI4, AT1G17620, AT2G24620, ABCG22, TOPP6, AT4G36550,
TCH2, AT5G23430, AT4G03420, FUM2, RALF1, AT3G42922, ABCC8, SCRL18, AT2G41930, ELIP1, AT3G03440, AT1G14710, AT5G63065, AT5G56890, AT1G26470, emb1967, AT1G77910, CB5-D, AT5G14720, AT5G30584, AT5G28870, RLP29, AT1G29220, AT2G33550, AT2G24810,
AT1G68220, NAC011, CRK1, AT4G14900, AT4G16000, MSH1, WRKY58, CYP710A1, AT2G03932, GGPS4, AT2G07110, PRS, AT5G44010, AT5G21080, AT2G05510, AT3G19055, ECA2, AT2G20080, AT4G29710, AT2G16230, AT2G06830, AT3G42233, MUR4, AT4G08025, EMB3142,
MC3, AT5G22720, AT2G38100, AT1G36920, AT2G05780, AT4G32295, AT2G26210, AT3G30380, AT4G05632, AT2G18070, VND7, AT4G11950, ABCI12, AT1G35465, AT3G44590, CIPK16, AOP1, AT5G01300, CYP94B2, AT2G29995, iqd21, AT3G59650, AT3G06962, MES14, AIL6,
AT3G18190, AT4G18260, TMKL1, AT1G30830, AT3G17155, AT1G33430, ABCB20, MEMB11, ATS3, AT5G28143, AFH14, AT2G30460, AT1G08165, RHL1, AT1G37933, GLX2-4, AT3G59020, CSLA14, DEG9, AT3G20800, AT2G28580, AT3G43420, AT1G70960, BOP1, CEP3,
SCP2, AT1G05370, AT5G01542, AT1G20400, AT5G47225, MYB42, PTAC6, AT1G63230, AT2G15770, IPS1, AT2G16630, AT5G38195, AT2G46494, ACHT5, AT4G07950, TPS12, PP2CA, AT1G35960, AT2G06906, NRAMP6, CBP60G, AT1G50730, RD19, PIL6, AT5G23890,
PDLP6, AT1G13510, SVR3, AT5G56520, AT2G34810, TSC10B, AT1G63080, ATN1, STOP1, AT3G09980, AT1G19710, AT1G64370, AT2G04300, PERK11, AT5G06730, AT1G03810, RLK, AT3G30716, AT3G44160, AT2G13142, AT3G44980, AT1G68630, AT3G16560, BTI2, AT3G08030,
RECQL2, AT1G65170, PDLP3, IKU1, AT5G20090, AT5G33393, AT5G52020, AT2G24550, AT1G66540, OFP7, AST91, AT1G17540, AT5G42690, AT5G59050, AXR3, ATPI4K ALPHA, TIFY7, AT5G60140, AT4G11211, VIM1, AT5G55508, AT2G02960, AT1G06475, AT1G03040, RPK1,
GBF6, AT2G17115, ABCA5, CYCP3;2, PAO2, AT5G67245, GAE6, AT2G41270, MEE62, AT1G25510, AT1G42240, SMAP2, AT1G21830, AT1G43171, AT5G33387, AT4G17670, CYP705A13, LPR2, SRF5, SUC9, AT2G10990, CHR38, AT2G22200, PUB25, EMB2816,
LINC2, AT2G03350, AT5G41310, ASL1, AT2G23120, HCD1, AT5G49870, DiT2.2, ARV1, AT5G55270, PLA2-ALPHA, AT1G20990, AT2G19572, MAD2, SDR5, PRXCA, AT5G33402, AT5G59540, AT3G13040, AT1G58280, AT3G56740, AT2G28810, AT4G08876, EFE, AT3G03150,
AT2G41670, OFP1, AT4G23090, AT1G56423, IPT1, AT3G28790, GH9A1, AT3G12830, BGLU29, AT1G17744, AT5G50150, AT2G24205, TUA5, AT5G65305, FAR7, AT1G57790, AT2G46140, AT3G30370, AT5G05090, AT5G50220, AT2G35945, AT1G12423, HMA5, MTR4, BPC3,
AT3G62988, DER2.2, PAP5, LOX2, DREB1A, AT2G41840, AT1G22670, AT1G37110, GATL7, AT5G23235, MLP328, MP, AT2G45340, RR5, AT5G27730, SNRK2.7, EDA24, AT5G16100, AT1G57765, AT3G45690, AT4G13490, AT5G35250, LSH9, AT3G29720, NRP1,
NAC027, AT1G31175, AT1G62760, AT1G60200, LCR35, AT3G43840, GATA27, BEH3, AT1G31780, LBD29, AT1G71200, AT4G03728, AT5G05600, HAT14, AT3G14560, OLEO2, AT4G01985, AT2G33960, BZIP27, AT1G22067, AT1G76870, AT1G11090, AT1G30910, AT3G29205, AT5G09490,
EMS1, AT3G44805, ABCB6, WRKY46, BRL1, AT4G16563, DEG2, AT2G41360, 4CL5, CYP702A7P, AT3G14120, AT3G29220, PGL1, PPD6, NOGC1, AT5G23970, AT3G61840, TBL20, ATI2, AT2G30090, AT4G19239, AT1G19240, AT1G50750, AT1G12938, AT2G20060,
AT1G11330, AT1G27000, AT1G10747, AT2G31540, RK2, AT4G04223, NRT2.3, AT5G66240, IMPL2, AT3G43830, AT3G46190, AT2G08986, AT1G36050, AT3G43960, RCAR3, AT3G49040, AT3G29820, AT3G50040, AT1G21528, AT4G09480, AT4G22290, FLA7, MAP2A, AT4G37530, AT4G14746,
AT5G28940, AT5G39330, AT4G22610, AT3G05160, AT3G44245, AT4G36980, AT1G43660, RLP9, AT1G31130, NIK2, ZAR1, AT1G49975, AT2G07550, AT5G49680, TCP10, AT1G61900, AT1G29790, AT1G16600, BGAL4, ATMPK8, AT4G14135, CNGC1, AT5G46874, scpl2, AT4G33985,
PP2A, CNGC17, AT5G50370, AT5G14860, MEE15, AT4G17260, VRN5, AT1G13360, RAN1, TFL1, PBB1, CFM2, AGL90, AT2G31810, AT4G05150, AT3G63233, TTL4, AT4G34975, HSD3, MYB31, AT5G28500, AT3G03970, UGT78D1, CIPK9, AT1G70518,
AT3G28280, AT4G11845, AT4G23740, AT2G36290, AGL21, AT1G14480, AT3G26742, AT1G13670, AT3G47295, AT2G06810, AT3G07290, AT2G28410, GSTU8, AT1G17940, AT2G06960, PMT5, AT5G05110, AT5G09462, TET8, AT1G72080, AT5G24890, AT1G03820, AT1G08170, AT1G36490, AT2G28060,
AUL1, RABA1i, AT5G24690, MAKR1, AT1G33709, AT1G34510, SHI, AT5G18310, AT5G44574, AT2G36916, GYRB2, AT4G13590, AT2G27500, BR6OX2, AT4G03165, AT2G10965, AT3G27835, AtCDC48B, HB25, AT3G28216, MYB15, AT2G15150, SWEET11, AT1G62020, AT1G28390,
XTH15, AT1G21670, AT5G07685, AT1G62520, CPK23, AT4G21323, TT1, U60.2F, AT3G19800, AT1G70780, HB24, AT1G05090, KCS19, AT4G20320, AT5G45670, AT1G57780, AT3G66654, PHV, AT4G01516, AT2G13146, AT1G51480, AT3G07340, AT1G26410, VSR6, AT1G75050,
AT5G66670, AT1G19230, AT2G43440, AT5G18610, AT5G48550, FLA18, AT2G14070, AT4G13110, AT2G03700, AT1G74640, AT5G63085, IRX9, AT1G78560, AT5G53100, AT3G24535, DCL1, AT4G23080, RTFL12, AT4G33740, AT1G36675, HAI2, GA3OX3, NUDX25, RHA1, AT4G01455,
AT1G46192, AT3G04930, AT4G22592, AT4G03695, MOM, AT1G29200, AT5G62623, AT3G57400, AT5G26790, AT4G17690, AT2G41970, AT5G35775, AT3G63210, AT1G74456, CIPK7, AT2G36210, PIP1;4, AT5G60010, JAL22, AT5G10310, AT1G59885, FIS2, AT5G53500, AT1G75710, WNK9,
AT4G35240, AT4G13442, ESL1, iqd9, AT2G11530, AT5G33370, ANT1, ROD1, AT1G07080, AT2G45820, AT1G80520, AT4G29090, AT2G37020, AT5G42000, ATCRT1, AT5G55570, CHX17, AT1G61350, MDO1, AT5G36080, APT4, AT5G35601, AT1G19968, SMO1-1, ING2,
NDL1, AT3G02220, AT5G01090, AT3G53680, SEC8, WRKY41, AT2G17705, AT2G34730, AT1G20823, RTFL18, ABCG34, AT3G58590, AT3G30560, AT2G33847, GlcNAc1pUT2, XTH8, AT1G19025, AT4G07770, AT2G45750, AT1G45000, PAP15, NAC012, TBP2, AT3G30418, AT5G47970,
AT1G11550, AGP24, AT1G44608, AT3G60910, AT1G35170, PAL4, MAF4, AT3G30190, AT5G26670, AT5G55140, RABA2c, PYL1, WRKY17, AT1G77290, ATX1, AT2G30930, AT5G37474, AT1G27290, AT5G25030, G6PD2, AGL12, AT3G15330, AT5G42010, SKIP2, AT3G32917,
AT3G26805, SYP32, AT3G56275, AT2G34200, TO2, PUB17, APS1, AT5G57010, RCN1, LYK3, AT4G39195, PLC9, AT5G22315, AT1G67430, AT3G10970, MKK9, AT3G13480, EML4, AT4G29650, AT1G21651, PMEPCRA, HTA2, AT4G17470, AT1G23240, AT3G12915,
AT4G08336, OBP4, AT1G54550, AT4G37950, AT1G36720, PIRL4, VIM5, AT5G61990, CYP724A1, AT2G39210, DML3, AT2G14910, AT3G21680, SULTR3;4, AT1G03920, AT1G75870, AT1G10640, AT1G08580, NRT2.2, ATG8E, AT4G18823, AT2G25830, HAM4, AT5G12300, CYP708A2,
AT4G32030, RTFL3, AT2G39130, AT1G66020, AT5G43420, AT5G04830, CPK15, AT2G36330, THO7, QRT3, CAD1, TRM14, AT5G19810, pPLAIIIbeta, AT3G22870, MYB83, Erv1, CLE14, RPA70B, MYB89, AT1G52696, AT4G35820, FHY1, AT4G12545, AT1G50930,
AT3G61480, AT4G05553, MYB7, SOG1, AT2G10555, AT1G23970, AT1G42440, AT2G26240, AT2G02600, OCT1, AT5G11070, AT5G57150, SARK, AT5G28520, AT3G15548, AT2G44420, AGL6, AT1G11730, BRU6, PUM14, SCRL15, UGE5, SULTR1;1, DiT1, AT5G43710,
GCT, AT3G04470, AT5G44080, PIPK11, AT2G27180, AT3G56408, GAUT11, AT3G52210, AT3G60490, PPa4, AT3G29260, RABA6a, AT5G42410, SCAMP3, LSH8, SP1L5, AT5G12260, AT3G17050, AT4G24070, AT1G15560, WRKY35, AT1G22950, EMB3108, DOF4.7, CML23,
AT5G28405, WAKL5, AT2G37195, AT3G28321, SDH2-2, AT3G09735, FAO3, AT1G51320, NPC3, AT1G24140, AT5G16170, AT3G01516, AT1G50830, NCED2, AT5G02080, AT4G00651, CRK23, AT5G48500, YAK1, PP2-A15, TCP17, PRP39-2, MC5, CID6, AT5G64100,
AT5G04670, PUM12, UBP19, AT2G11910, AT5G56310, UGT76C2, AT5G35416, AT4G13215, AT2G34120, AT5G60380, AT4G26550, UCP2, AT5G44260, SBT3.5, PUB29, AT2G25970, AT1G67120, AT5G37950, LDL3, AT1G67530, AT2G10557, CYP81D6, AT5G44900, WRKY27, AT3G28520,
NRPA1, GIK, PP2-B4, AT2G18690, AT2G14550, LCR31, XIP1, AT1G17410, AT5G51770, AT3G29633, LCR29, AT3G27050, PHT4;3, MIR172e, AT3G07540, AT1G74440, TRH1, AT4G29103, AT1G22490, AT5G56430, PGP1, ATCSLB05, AT5G62130, ABCG25, AT3G03270,
sks4, AT3G47610, AT5G26582, THY-2, NFU1, BIM1, AT3G16660, AT4G01610, AT3G45070, CRY1, AT1G55450, ILL6, AT1G30760, AT4G13710, AT1G21380, AT1G64530, AT3G23255, AT2G05920, AT4G13955, AT5G65480, AT5G41120, AT5G45240, AT3G12775, AT2G09890, AT5G19257,
AT5G49440, AT1G11070, ARF12, AT1G44760, AT5G36090, IAA13, AT4G37620, AT5G19340, CRK36, AT5G02450, AT1G20240, ACS5, AT3G07850, BGLU10, AT4G19670, AT2G13469, AT2G12680, MYB66, AT1G70010, AT3G25210, AT2G04063, UBC30, AT2G36950, IAGLU, AT2G35820,
AT4G30970, IMK2, ALY2, AT5G12270, MTPA1, AT3G55890, CEF, AT2G17760, TBL15, AT1G57760, AT2G46360, AT1G22480, PSK3, MYB72, AT2G03930, ALA1, AT4G08132, AT2G47250, AT5G01910, AT1G76460, SAR2, scpl18, AT5G56840, AT1G35745, AT3G07720,
AT3G32180, AT1G23030, FMO1, AT4G00560, TRS120, AT5G52070, AT2G31390, AT2G43890, AT5G07170, AT3G03776, CCB4, AT2G15345, EXO70H5, AT4G11670, BNQ2, AT1G71300, CYP705A4, APC2, AGL44, AT3G17190, EXPA20, AT1G12663, AT2G44760, AT3G45810, ATK2,
Cand6, AT3G17060, SNG1, AT4G13245, LBD15, AT1G55604, ATM2, CIPK25, LAX3, AT2G06950, AT5G46230, AT1G70420, AT4G21213, AT1G04720, AT1G31050, CRCK3, AT1G56555, AT5G52700, AT5G57510, AT4G26190, AT5G22090, AT4G03063, AT4G34588, EXLB1, RBP31,
AT3G42400, WRKY71, AT1G48820, AT2G34820, mtLPD2, PIP1A, AT4G08200, RRC1, AT1G08032, HXK3, AT4G19970, AT5G35120, AT3G27283, AT5G65180, AT1G54860, AT1G19110, AT4G16060, AT2G11870, ABCA6, AT1G35210, EDA6, PHT4;5, AT2G11210, EMB3113, AT2G11610,
EXL5, AT2G28870, AT5G11810, BAG2, AT2G27229, AT4G04545, ZW9, AT4G09875, AT1G09010, AT5G28897, PUX4, AT3G05980, VND1, AT4G39420, AT1G13610, AT1G75394, AT1G64800, AT5G26673, AT4G19500, MAD1, PHL1, ATX2, AT1G23149, AT5G04386, AT1G36105,
AT2G25910, AT3G22133, WRR4, AT4G08110, AT4G08151, AT3G14250, AT1G33700, AT2G11420, GEX3, AT5G59230, CSLC12, AT1G43765, AT3G10116, EXO70D2, FZF, AT4G13010, 4CL2, AT1G34320, AT1G53380, AT5G36200, ORP4A, AT3G22150, PIP2A, AT3G58193, AT2G15320,
AT5G66455, AT5G53451, AT5G40450, MLP-300B, AT5G42146, CYP705A30, AT5G41180, FKD1, AT2G22580, AT5G56850, AT5G33250, AT4G16500, AT5G23155, ARR7, ENOC, AT3G15640, FER3, AT1G61170, LBD25, SBT4.12, OPS, AT4G16141, AT5G43680, AT5G64030, AT2G44920,
UGT85A2, RALFL27, BBX14, AT3G23040, OTP82, SUVH6, AT4G13992, AT5G60840, ERF53, ORP1B, AT4G37510, AT1G51540, IRX9-L, MYB86, AT5G43920, AT3G51670, AT4G29420, AT3G58090, BGLU22, CID11, FAR8, AT5G49090, AT1G17130, AT3G42910, AT2G27460,
PMSR2, AT1G70790, RHC2A, CBSX3, AT5G48790, AT1G79170, RIK, AT5G57710, AT4G22580, AT1G80470, PNT1, AT3G61389, UGT73C6, AT2G30430, AT4G13360, ORP1C, NAC3, MIR869, AT2G24020, AT3G46270, NAC075, ASG1, AT1G19330, AT2G45290, AT3G42320,
WOX8, AT1G21630, CID9, AT4G31930, AT2G30220, AT3G05390, SRF7, AT3G61920, LYC, AT3G48370, LRP1, EXPA22, AT5G13181, HB17, LBO1, AT5G01200, AT4G14200, KNAT4, AT3G42792, PA200, AT5G47490, CYP722A1, SETH5, AT1G24420, AT5G28930,
AT2G33620, AT3G32021, AT4G19520, AT1G32390, AT2G16586, AT4G01730, CPR1, AT3G19740, SWEET4, AT3G51690, AT3G43571, AT2G40980, AT2G06845, AT3G48070, AT1G80870, AT1G30974, ATH9, arpc2b, MEE23, WRKY8, AT5G02460, AT1G36495, AT3G45680, AT1G62660, AT2G12780,
HKL1, AT2G43850, AT1G72880, AT3G10526, MPK20, CASP3, MPK15, GDU2, AT5G47510, AT5G64980, MGDC, UBC17, HSL2, AT4G21360, AT1G48280, AT1G20540, AT4G38030, AT3G28480, UBP8, AT3G29680, AT2G23210, PDV1, AT3G58196, AT1G64540, COL4,
INO, AT5G54450, AT5G22560, LigB, AT1G53620, IPT3, AT3G24230, DGK3, SHY2, AT5G07800, AT2G24240, AT2G04490, LCR22, AT5G02480, AT2G05845, AT1G69210, bZIP5, AT3G10040, PIP5K1, AT5G10620, GSA1, AT1G11655, scpl40, AT5G28660, AT1G62870,
AT2G14247, MYB26, AT5G24830, AT1G78480, AT5G49600, AT4G09070, GRH1, CEL3, CYP710A2, AT5G38130, AT5G28442, AT1G36732, AIR9, CYP51G2, NAC083, AT3G52360, AT5G38600, PUB15, STOMAGEN, AT2G27240, AT1G28395, AT1G42530, AT1G29290, LOG4, AT2G38820,
AT4G39780, AT3G06130, AT2G27770, AT5G22070, AT1G64035, WAG1, AT-HSFB2B, AT2G23148, AT1G65750, AT5G47690, AT4G23840, AIRP1, ACDO1, AT3G25290, AT1G28007, AT2G03330, BGLU11, AT5G19095, AT5G45690, XERICO, AT1G57740, AT2G38970, AT3G45620, AT1G68250, AT2G32150,
AT5G50170, MIR157a, AT3G42150, DML1, ATM, AT5G03345, AT2G22030, AT5G66090, AT1G30280, AT5G38383, AT4G17790, AT2G34110, ARV2, FMO GS-OX3, AT3G25590, AT5G33240, AT5G23950, GORK, AT5G03545, AT3G20030, AT5G38975, SUC5, AT3G08762, CPK6, HB23,
AT1G79910, AT2G04060, AT1G10310, AT2G15860, GSTU19, AT2G05830, FAB1, AT4G23540, AT4G17610, NADK2, AT3G44060, LBD32, AT4G04495, AL1, COV1, PDF1.2b, EXP26, AT4G11393, LCR6, AT4G13790, AT1G23790, AT5G64120, MAPKKK18, AT1G12000, DIC2,
AT3G05220, APL2, MYB108, AT1G35930, IQD12, EMB269, AT1G56490, AT4G20310, AT1G12870, BZIP60, PIP2;4, AT1G35350, AT5G53815, AT3G30510, TBL19, AOP2, ARC5, RR23, NUDX13, ZIP2, GH9C2, AT3G16175, AT3G55580, ERA1, AT5G49665,
AT5G48900, TRM28, AT1G40104, AT5G52710, AT3G52920, AT4G37432, AT5G60190, AT1G48090, AT2G04090, AT2G27900, AT2G48030, AT4G20770, TTL1, AT3G24120, AT1G71810, CNGC12, AT3G19540, AGD6, AT3G30744, AT5G01710, AT4G11210, TOPP9, PIP5K9, AT1G63820, AGO10,
AT4G23520, CYP78A9, AT2G22440, AT1G35740, LBD42, AT1G55990, AT5G34820, CDF1, AT5G44680, AT5G52065, PAE1, MLO14, PTM, AT4G27870, AT1G60590, AT5G47550, AT5G56960, AT2G40500, AT1G34545, ORP2A, AT5G33303, ABCC1, AT4G04730, XPO1A, RBX1,
RLP45, AT1G26930, FAF1, MIR166f, TFL2, TUA3, ELF5A-1, FBA2, AT1G36950, AT2G14930, AT1G56660, CHX21, AT4G30830, LYK4, NAC003, FUS12, AT3G28510, PRN, AT5G14330, NIP3;1, AT1G63210, AT2G14843, CPK9, AT2G41020, AT5G36010,
AT5G10950, AT1G13830, AtIPCS2, AT1G15740, AT1G47940, RTNLB13, FKBP15-1, AT3G29785, FUS6, ALMT12, SMZ, AATP1, AT3G61670, UBP9, AT4G36370, AT1G77020, ARL1, RLP51, OMT1, AT3G50610, scpl20, WRKY12, KAS III, AT5G57770, WAK3,
AT5G39010, PAPS1, AK3, AHL20, AT2G18560, AT4G28890, RR16, PTR4, AT5G31804, AT2G10270, AT5G63180, AT3G43240, PRHA, AT2G30933, AT1G02300, COBL8, AT4G31510, AT4G39190, SLK2, 4CL1, AT3G27590, LSH7, AT4G30170, AT4G19410, AT2G02640,
AT4G08136, AT1G54775, AT5G52145, IQD31, AT3G24680, AT2G37555, AT1G31166, AT4G12590, AT3G07940, AT5G33070, HOL1, PUX2, AT5G58412, NRT2:1, AT5G35603, ADS1, AT1G29000, HB31, NAC076, RNEE/G, ZFP10, MES11, AT4G33150, AT2G47120, AT1G43766,
GLP9, AT4G20840, LUP1, LAF3, AT4G11175, AT3G43352, AT2G17055, AT2G05765, AT4G07990, ILR3, AT5G16030, NAP12, AT5G65340, CSLC5, Hsp81.4, SUA, AT2G24960, AT5G35610, AT3G09830, GATA13, AT1G36030, AT4G35170, GTE7, OFP2, AT1G64107,
AT1G43820, AT1G32930, AT1G72500, TRM10, DPD1, KCS12, AT3G43610, AT1G68238, AT2G11015, AT5G53588, AT1G69572, TRM23, AT3G42836, AT4G22190, LTP4, DCL2, RIC10, ABCG21, CRK, AT3G42656, AT4G04140, AT4G25070, SK13, GRP-3, AT3G48550,
AT3G14025, AT1G47920, AT4G39700, AT2G15830, PIF4, PUM8, DREB26, IGMT2, AT1G21925, AT2G47360, OSB3, GSTU28, AT1G47770, AT2G19710, AT5G28524, LAS1, AT2G07290, AGL38, AT1G77525, AT4G36700, AT3G23633, WRKY42, AT3G49000, AT2G46600, ACA6,
CARB, CIPK4, AT1G68500, AT3G42255, MUM2, AT3G56870, LCR24, AT3G42260, PUP6, AT5G06740, AT1G21020, TAF2, DBP1, AT5G53220, AT4G22090, AT5G54130, AT4G37440, UBC14, AT2G03900, GSO1, AT3G03620, AT1G57570, AT3G43340, AT3G11810, AT4G08953,
AT1G01240, AT4G21215, ATML1, AT4G24420, RSL1, BETA-VPE, AT2G18580, AT4G11190, AT1G02320, AT5G11990, AT2G44500, IDL2, AT2G37435, AT4G26630, BGLU46, ABCG40, CNGC4, AT5G16730, AT1G58242, AT4G06744, AT1G29660, AT4G08053, GH3.17, AT1G22580, AT2G14605,
AT5G16590, AT1G35610, AT1G11240, CYP94B1, PAO5, AT2G18850, AT1G25230, AT2G47330, AT4G33960, SNRK2.3, AT1G34500, AT1G10585, AGP22, AT3G01740, AT1G26680, AT1G50070, AT1G26370, AT5G49301, PLL1, AT1G35400, AT2G36030, AT3G52500, AT1G35735, GAMT2, AT1G65950,
AT2G05430, AT5G14690, AT3G29786, CYP96A5, BHLH101, AT3G26240, SEX1, AT1G56710, AT5G57391, CRK25, AT5G30628, PLIM2b, AT3G42420, AT1G80120, AT1G72430, AT1G36010, OBP1, AT1G12120, AT1G31510, EDA31, AT2G07310, LAF1, PP2-A11, AT5G10970, AT1G34041,
GRF5, AT4G06639, AT1G26590, IAA12, AT1G64340, PUB45, AT2G40435, AT1G05730, AT1G76980, AT2G15960, NTL, CLC-C, AT3G21295, SCPL9, AT1G47950, AT4G34170, SERK5, SOB5, XSP1, bZIP44, AT1G33850, AT5G47330, AT2G03958, AT3G17570, AT1G59722,
AT4G39795, AT1G15640, FIB4, AT3G42316, AT4G28180, AT3G24760, NAC032, AT2G23540, TDT, HB-1, JLO, TGA9, TRFL1, AT1G67855, AT1G50732, AT2G46662, AFO, AT5G52840, AT1G77750, AT4G03827, GTR1, AT1G67060, BCB, AT5G28641, AT5G26630,
AT1G35537, NAC050, AT3G03230, AT2G31345, GSTU27, PP2-A4, PHO1, AT5G42610, AT2G19010, AT3G03670, ULP1D, AT5G43830, AT4G02630, AT4G29920, AT5G32060, AT5G11460, WHY3, AT3G16160, AT5G65650, AT1G31730, AT2G34150, AT2G26940, AT5G35344, NAC1, CCT,
PHT2;1, KNAT1, AT1G17780, AT2G43465, TOE3, AT2G14520, AT5G15815, AT3G33575, HSFB4, UNE1, AT3G30147, RHA2B, TPS21, PIP1C, AT4G23030, AT3G07660, ENODL4, UAP56a, FACE2, AT3G21960, AT3G01890, CYCT1;1, AT2G16340, AT1G61270, scpl23,
HAT9, AT1G50050, AT1G50140, GTL1, PIRL8, AT1G44382, AT2G05590, AT2G16990, PCR1, XEG113, CLE41, UBC35, AT5G12050, AT1G58602, TTL3, AT5G62770, AT1G73850, PBS1, RKL1, PDE338, CNI1, GLX2-5, SYP71, AT1G35560, HB4,
AT3G44000, AT3G30875, GAUT1, PLC8, AT2G14760, ATP-PRT2, AT2G44370, AT5G55900, AT4G30230, AT2G44830, AT1G33300, AT5G40790, PA2, AT5G26290, AT4G02540, AT4G00695, AT2G46940, AT1G50770, AT3G50337, AT4G22170, RALFL24, AT2G32880, LPR1, AT5G50140, AT5G37440,
AT1G11185, AT5G35555, BRL3, NGA3, AT1G36730, AT5G44820, AT5G67020, AT3G01513, MIR169e, PHR1, AT1G47389, PAR1, PK1B, STO, AT2G12470, AT3G58210, AT4G38860, AT2G37840, AT1G52470, AT1G22180, AT3G13370, SPDS3, RS31, AT1G52905, PUB38,
MYB117, AT3G18950, AT2G35470, NF-YB11, AT5G19050, MAPKKK17, HDG9, AT1G31163, FAF2, SEN1, AT5G27238, EMF1, PCME, AT3G28690, AT4G25620, AT5G59305, AT2G07590, AT1G19835, AT4G01925, RPT2, AT1G45760, CLE21, CYP71B27, AT5G04440, AT3G26950,
AT1G51890, AT3G19530, NF-YB13, AT5G33432, PP2-B12, AT2G36260, AT3G62640, NST1, RPS5B, AT3G16670, RBOH F, AT1G61230, MIR167c, MIR778, FLP, AT5G67130, AT4G37235, HSFC1, AT1G32975, AT2G23171, AT1G35220, PAP8, EXL4, SVR1, AT5G08520,
AT2G43371, AT5G20260, AT4G15430, TUF, LAG13, AT5G50900, PEX1, AT4G04614, AT3G58060, AZG2, AT2G16190, NSP2, FUT12, AT2G17150, AT3G20015, AT3G58795, AT1G64470, RSL2, CID8, AT2G11140, AT1G31850, AT1G32780, ACR5, SUMO3, AT5G06520,
SAP130a, ACA8, UPL7, EBS5, PSK6, HCHIB, ICK6, AT3G16930, AT4G16770, AT5G59960, CHX23, AT4G39280, FH4, EXPA6, AT3G63510, AT3G13250, AT4G38690, AT3G10460, AT1G53460, AT2G05985, YUC4, FLA2, AT1G50190, AT5G28885, AT5G13260,
AT5G36130, AT5G59760, AGG3, AT3G54100, DLAH, AT3G30330, MIR405a, AT3G42220, BON3, AT4G29110, DEL1, AT1G67400, AT1G63055, ARF1, AT2G01580, ENODL12, AT1G53400, AT2G36550, AT1G20360, NSP4, AT3G46340, AT5G50361, AT3G60080, AT1G78410, MEE18,
AT2G10720, AT1G71695, POB1, WAVH1, CYP705A3, CLE4, HB-2, AT2G46375, AT3G26530, AGL33, AT4G21060, NFD3, AT5G02230, AT4G08107, AT5G60460, AT5G32925, AT2G14200, AT1G14780, AT3G57700, AT3G43158, AT4G15060, AT2G04795, AT5G44050, DIP2, AT3G32389,
AT4G23970, AT1G10410, CYP51G1, AT5G10130, AT1G19840, AT3G16370, AT3G42860, LOG1, TBL22, AT3G16900, AT5G24810, AT1G80450, PYL6, ROT4, NAC004, AT5G61330, LPP4, AT2G23142, AT2G46308, AT1G24000, AT1G59970, AT5G53480, AT5G05130, AT1G36520, AT1G10120,
AT5G44590, AT3G61310, AT2G24950, AT2G25430, AT2G12000, AT5G66980, AT4G38330, CNX5, GNL1, AT1G21200, AT5G25265, AT4G23530, AT1G30340, LLG2, AT4G06571, AT3G04010, CIB1, HEMD, AT3G50540, PUM10, NDT2, CYP735A2, UMAMIT20, AT3G57950, AT5G35140,
AT5G67390, AT1G31030, AT3G59590, CYP702A1, ACL, TPK4, AT1G53541, CNX1, AT2G19360, AT4G27740, CYP71B16, AT1G67760, AT4G10650, AT4G31260, MYB56, AT4G13170, AT5G33398, PLL4, AT2G11650, AT2G38390, AT4G08949, AT2G29660, AT2G05910, AT2G42930, AT3G28350,
AT5G15190, IDD14, AT1G32740, AT2G05740, AT1G75388, HCC2, PHE1, AT2G16980, BBX10, AT1G41730, AT5G39530, HEMA2, AT1G09310, AGL87, AT1G11340, AT5G15180, AT3G50250, RKD1, AT1G01400, ROT3, AT3G46360, AT2G40390, SERPIN1, AT1G16690, AT3G10185,
AT1G19260, AT5G42635, ANAC087, WRKY19, AT3G16180, HAT2, AT1G34270, RAD51B, JKD, AT5G50840, CID4, GA2OX8, AT5G27330, CSLA10, AT3G13650, AT3G14890, AT1G66820, AT3G43090, MAP2B, SIM, TT10, AT1G73950, ABF1, AT2G29970, AT2G23700,
AT1G05170, AT5G44860, AT5G52901, AT1G21550, AT1G54020, AT5G51520, ENODL1, AT2G05025, CAT6, AT1G33950, ckl10, IQD5, AT1G47465, RAP2.10, ERF2, WRKY45, LBD18, TGA7, AT4G04402, AT1G73130, BPA1, EIL2, AT1G47765, AT2G16710, AT5G37470,
AT1G12380, SHT, AT3G48209, AT2G25370, AT5G59990, AT1G56690, BRI1, AT5G38780, AT3G03828, NRPB4, 5PTASE13, AT5G27395, ARR3, LCR13, RRP41L, SOT7, AT3G25940, AT1G31530, AT1G76670, ELF4, LRX3, AT2G41130, AT4G19800, AT4G13455, NHX5,
AT2G42170, IQD29, AO, AT1G69190, IRX12, AT5G01590, AT1G32030, AT2G15292, AT5G14460, AT4G08655, AT3G28870, TGA1, PDE331, CHX4, TIL2, BOP2, ENT7, AT5G38440, AT5G08270, AT4G13600, GPRI1, EHD2, AT1G56145, PAP28, WLIM2a,
AT2G16380, AT4G13180, CPK29, AT1G79720, AT1G50590, ZIGA4, AT3G03240, TSF, AT2G13590, SMB, AT3G10330, AT3G43730, AT2G39520, AT3G26800, GBF1, AT1G30282, AT5G66950, ATCS, HAT22, AT1G59535, AT1G57600, AT1G72220, AT4G02000, AT4G14780, LSU3,
CRLK2, HIK, ARR11, KEA3, MKK7, AST56, AT3G14880, ATPMEPCRD, AT5G28821, AT1G32710, AGO2, SMG7, FAF4, NAC067, AT1G60480, AT1G68810, AT5G66710, GA20OX4, AT3G32902, ACT4, EDS5, AT3G50810, TH9, AT1G50603, AT2G47150,
PLT1, AT5G26590, AT3G57630, AT3G42090, AT2G36700, AT1G75400, bHLH071, AT3G26511, AT5G27690, AT2G13430, ACBP6, AT1G10110, AT1G66045, ACAT2, GRP17, AT4G10890, GATA12, AT5G45630, HYH, AT1G42960, ABCB7, MIR167d, AT5G51845, HR1, ISU1,
AT3G05770, RECQSIM, ROPGEF14, UGT84A4, AT1G34340, PUB18, PIF3, TBL11, GlcNAc1pUT1, NAC061, AT3G30803, CYCD1;1, MGP, AT4G09890, AT1G05291, AT2G11778, AT1G46336, BLH5, RDM4, AT5G51740, AT3G13500, GSTF14, AT4G32440, ROC3, AT4G02480,
IAA31, AT5G47530, EC1.1, AT5G07860, AT2G07580, AT4G15545, AT1G51810, BLH2, EMB2369, AT2G16592, LCR36, MYB28, ERF11, UVI4-LIKE, AT1G33740, AT1G13200, AT4G35850, TAF4, AT1G30940, AT2G07070, PDE337, AT5G28300, CKX7, AT3G44220, AT4G11320,
COPT2, AT1G63570, GA20OX2, RDUF2, XRN2, AT4G39900, AT1G47705, POLGAMMA2, AT1G61590, AT5G17460, AT1G28590, AT5G48490, AT2G41705, SPP1, AT4G19730, AT5G44040, MIR393a, AAP2, CLT3, AT1G09730, TBL41, AT5G50030, AT3G28140, AT2G04720, EMB1586,
AT5G58595, LOH2, AT4G15563, AT1G49500, AT1G62510, AT2G16676, AT1G43883, PUP11, AT5G60520, AT2G15318, PEN1, LCR32, AT1G57660, AT2G29360, AT4G00755, AT3G61240, AT3G45230, F3H, AT3G28295, AT1G60783, GRL, AT1G48560, AT5G27606, AT4G11213, AT3G58900
